Disease: Lung Injury
Species: Homo sapiens
Database: DisGeNET, all sources
UMLS: C0273115
Class: Injury or Poisoning

Score 0.3 or more (21):
AHR, ALB, CYP1A1, CYP1A2, ELF3, FGF7, HMOX1, TNC, IL6, MME, NGF, NTRK1, CCL2, CCL3, CCL4, TGFA, TLR4, TNF, TNFRSF1A, SIRT1, PDGFD

Score 0.1 to 0.3 (9):
- AGER (advanced glycosylation end-product specific receptor)
- NQO1 (NAD(P)H quinone dehydrogenase 1)
- ESR2 (estrogen receptor 2)
- GSR (glutathione-disulfide reductase)
- IGF2 (insulin like growth factor 2)
- CXCR2 (C-X-C motif chemokine receptor 2)
- NFKBIA (NFKB inhibitor alpha)
- PLAU (plasminogen activator, urokinase)
- FIS1 (fission, mitochondrial 1)
